global genome nucleotide-excision repair
Candida albicans SC5314, Gene Ontology annotations

The nucleotide-excision repair process in which DNA lesions are removed from nontranscribed strands and from transcriptionally silent regions over the entire genome.

Identifier: GO:0070911
Synonyms: GG-NER; GGR; global genome NER; global genomic nucleotide-excision repair; global genomic repair
Parent terms: is a nucleotide-excision repair
Aspect: biological process
Evidence codes: IEA electronic annotation

Genes annotated directly (1):
- CAALFM_CR10000CA (uncharacterized protein): acts upstream of or within, IEA
